Gene list: positive regulation of gene expression (GO:0010628)
Species: Saccharomyces cerevisiae
Database: YeastEnrichr library GO Biological Process 2018
Set type: genes annotated to a Gene Ontology biological process

Genes (24):
- BCK2 (Bck2p)
- CDC28 (cyclin-dependent serine/threonine-protein kinase CDC28)
- CHA4 (Cha4p)
- CTI6 (Cti6p)
- DOM34 (ribosome dissociation factor DOM34)
- ESC1 (Esc1p)
- GUF1 (GTPase GUF1)
- HBS1 (ribosome dissociation factor GTPase HBS1)
- NFI1 (SUMO ligase NFI1)
- NUP100 (FG-nucleoporin NUP100)
- NUP120 (Nup120p)
- NUP133 (Nup133p)
- NUP145 (nucleocytoplasmic transporter NUP145)
- NUP53 (FG-nucleoporin NUP53)
- NUP84 (Nup84p)
- NUP85 (Nup85p)
- PBP1 (Pbp1p)
- RAD3 (TFIIH/NER complex ATP-dependent 5'-3' DNA helicase subunit RAD3)
- RIO1 (protein kinase RIO1)
- RLI1 (Fe-S cluster-binding ribosome biosynthesis protein)
- RQT4 (Rqt4p)
- SEC13 (GTPase-activating protein SEC13)
- STP1 (Stp1p)
- UPF3 (Upf3p)
